Organism: Homo sapiens
Source: Enrichr
Each entry lists genes taking part in a curated pathway.

## Signaling By RNF43 Mutants R-HSA-5340588
Genes: RNF43, FZD4, WNT3A, FZD6, FZD8, LRP6, LRP5

## Signaling By TGF-beta Receptor Complex In Cancer R-HSA-3304351
Genes: TGFB1, SMAD3, FKBP1A, SMAD2, SMAD4, ZFYVE9, TGFBR1, TGFBR2

## Signaling By Membrane-Tethered Fusions Of PDGFRA Or PDGFRB R-HSA-9673768
Genes: GOLGA4, KANK1, BIN2, KDR, ETV6

## Signaling To P38 Via RIT And RIN R-HSA-187706
Genes: RIT2, NTRK1, BCL11B, BRAF, NGF

## Sodium-coupled Phosphate Cotransporters R-HSA-427652
Genes: SLC34A3, SLC20A2, SLC34A2, SLC34A1, SLC20A1

## Sodium-coupled Sulphate, Di- And Tri-Carboxylate Transporters R-HSA-433137
Genes: SLC13A2, SLC13A3, SLC13A4, SLC13A5, SLC13A1

## Sodium/Proton Exchangers R-HSA-425986
Genes: SLC9A3, SLC9A4, SLC9A5, SLC9A7, SLC9A8, SLC9A9, SLC9A1, SLC9A2

## Sulfide Oxidation To Sulfate R-HSA-1614517
Genes: SQOR, TSTD1, ETHE1, SLC25A10, SUOX

## Suppression Of Apoptosis R-HSA-9635465
Genes: RNF213, GSK3A, MAPK3, TRIM27, MAPK1, CTSG

## Synthesis Of 12-Eicosatetraenoic Acid Derivatives R-HSA-2142712
Genes: GPX1, GPX2, GPX4, ALOX15, ALOX12B, ALOX12, ALOXE3

## Synthesis Of 15-Eicosatetraenoic Acid Derivatives R-HSA-2142770
Genes: GPX1, GPX2, GPX4, ALOX15, ALOX15B, PTGS2

## Synthesis Of Dolichyl-phosphate R-HSA-446199
Genes: NUS1, SRD5A3, DOLPP1, DOLK, MVD, DHDDS

## Synthesis Of GDP-mannose R-HSA-446205
Genes: PMM2, PMM1, GMPPA, SLPI, GMPPB

## Synthesis Of Ketone Bodies R-HSA-77111
Genes: HMGCL, AACS, HMGCLL1, ACSS3, HMGCS2, BDH2, BDH1, SOAT1

## Synthesis Of Lipoxins (LX) R-HSA-2142700
Genes: HPGD, ALOX5, ALOX5AP, ALOX12, PTGR1, LTC4S

## Synthesis Of PG R-HSA-1483148
Genes: CDS2, PGS1, PRKCSH, PTPMT1, PLD6, PLD2, PLD4, PLD3

## Synthesis Of PI R-HSA-1483226
Genes: PITPNM2, PITPNM1, CHEK2, PITPNM3, CDIPT

## Synthesis Of PIPs At ER Membrane R-HSA-1483248
Genes: MTMR2, SACM1L, PI4KA, PI4K2B, SBF1

## Synthesis Of UDP-N-acetyl-glucosamine R-HSA-446210
Genes: NAGK, GFPT1, AMDHD2, GFPT2, GNPNAT1, PGM3, UAP1, RENBP

## Synthesis Of diphthamide-EEF2 R-HSA-5358493
Genes: DPH1, DPH2, DPH3, DPH5, DNAJC24, DPH6, DPH7, EEF2

## Synthesis Of Epoxy (EET) And Dihydroxyeicosatrienoic Acids (DHET) R-HSA-2142670
Genes: CYP2C9, CYP2C8, EPHX2, CYP1A2, CYP1A1, CYP1B1, CYP2C19, CYP2J2

## Synthesis Of Wybutosine At G37 Of tRNA(Phe) R-HSA-6782861
Genes: TYW5, TYW3, TYW1, TRMT5, TYW2, LCMT2

## TFAP2 (AP-2) Family Regulates Transcription Of Cell Cycle Factors R-HSA-8866911
Genes: KDM5B, TFAP2C, CDKN1A, MYC, TFAP2A

## TFAP2A Acts As A Transcriptional Repressor During Retinoic Acid Induced Cell Differentiation R-HSA-8869496
Genes: NPM1, NOP2, HSPD1, MYBL2, TFAP2A

## TLR3-mediated TICAM1-dependent Programmed Cell Death R-HSA-9013957
Genes: CASP8, RIPK3, FADD, RIPK1, TICAM1, TLR3

## TNFR1-mediated Ceramide Production R-HSA-5626978
Genes: SMPD3, SMPD2, TNF, RACK1, TNFRSF1A, NSMAF

## TRAIL Signaling R-HSA-75158
Genes: CASP8, CASP10, CFLAR, TNFRSF10D, FADD, TNFRSF10B, TNFRSF10A, TNFSF10

## TYSND1 Cleaves Peroxisomal Proteins R-HSA-9033500
Genes: PHYH, SYCP2, AGPS, ACOX1, TYSND1, HSD17B4, ACAA1

## Tachykinin Receptors Bind Tachykinins R-HSA-380095
Genes: TACR3, TACR1, TACR2, TAC3, TAC1

## Terminal Pathway Of Complement R-HSA-166665
Genes: C8G, PSMA7, C5, AKR1C1, C8A, CLU, C8B

## Fatty Acid Cycling Model R-HSA-167826
Genes: SLC25A27, UCP3, UCP2, UCP1, SLC25A14

## Retinoid Cycle In Cones (Daylight Vision) R-HSA-2187335
Genes: AWAT2, RBP3, OPN1LW, OPN1MW3, DHRS3, OPN1SW, RLBP1

## Toxicity Of Botulinum Toxin Type D (botD) R-HSA-5250955
Genes: SV2C, SV2B, SV2A, VAMP1, VAMP2

## Toxicity Of Botulinum Toxin Type F (botF) R-HSA-5250981
Genes: SV2C, SV2B, SV2A, VAMP1, VAMP2

## Transport And Synthesis Of PAPS R-HSA-174362
Genes: SLC26A1, SLC35B3, SLC26A2, SLC35B2, PAPSS1, PAPSS2

## Transport Of RCbl Within Body R-HSA-9758890
Genes: CD320, LMBRD1, ABCD4, LRP2, TCN2, TCN1, LDLRAP1, ABCC1

## Transport Of Fatty Acids R-HSA-804914
Genes: LCN9, SLC27A1, LCN15, LCN12, LCN1, SLC27A4, APOD, SLC27A6

## Tyrosine Catabolism R-HSA-8963684
Genes: GSTZ1, ATAT1, HGD, HPD, FAH

## Ubiquinol Biosynthesis R-HSA-2142789
Genes: COQ5, COQ3, COQ2, PDSS2, PDSS1, COQ9, COQ7, COQ6

## Uptake And Function Of Diphtheria Toxin R-HSA-5336415
Genes: HSP90AA1, HSP90AB1, CD9, TXNRD1, EEF2, HBEGF


Collection: Reactome 2022
